Set: PMC4196925-pone.0109760.s005.xlsx-Supp Table 1 Genes In Immune mo-STAT1 Mod STAT1
Species: Homo sapiens
Database: Enrichr library Rummagene transcription factors
Study: PMC4196925
Set type: gene sets mined from supplementary tables of open-access papers
Resource: https://rummagene.com/

Genes (88):
KPTN, KPNB1, PML, DCAF11, GBP1, STAT1, OAS1, XAF1, APOL1, SP110, RAB8A, EPSTI1, SPATS2L, APOL2, FMR1, GTPBP1, BATF2, PARP10, TNFSF13B, GBP2, UBE2L6, SMTNL1, DDX60, TOR1B, DOCK4,
SAMD9L, PYHIN1, NT5C3A, DRAP1, RNF213, TRAFD1, TNFAIP6, ADAR, GTPBP2, TAP1, CHMP5, OAS3, PHF11, OAS2, GBP5, KIAA0319L, SERPING1, PSME1, RNF31, TRIM69, IFIT3, EXOC3L1, RBCK1, MX2, OASL,
ACO1, TAP2, USP25, PARP12, NAPA, CMPK2, IFI44L, DTX3L, ZCCHC2, ANKFY1, SRBD1, LYSMD2, GBP3, TDRD7, PARP14, IFI44, EIF2AK2, ZNFX1, STAT2, HERC6, USP18, IRF9, MICA, MNDA, TNFSF10,
IFIT2, MICB, IFI35, IRF7, RIGI, DHX58, MX1, USP41P, PSMB9, NUB1, TRANK1, IFIH1, PARP9
